Organism: Mus musculus
Source: Gene Ontology annotations
Aspect: biological process
Evidence codes: IBA biological aspect of ancestor; IDA direct assay; IEA electronic annotation; IMP mutant phenotype; ISO sequence orthology; ISS sequence or structural similarity

Genes annotated directly (20):
- Stk38 (serine/threonine kinase 38): acts upstream of or within, ISO | involved in, ISS; IEA; ISO
- Ufl1 (UFM1 specific ligase 1): acts upstream of or within, ISO | involved in, ISS; IEA; ISO
- Atm (ataxia telangiectasia mutated): acts upstream of or within, IMP PMID:12937170 | involved in, IBA; IEA; ISO
- Hus1 (HUS1 checkpoint clamp component): acts upstream of or within, IMP PMID:12529385 | involved in, IEA; ISO
- Nbn (nibrin): acts upstream of or within, ISO PMID:12529385
- Rhno1 (RAD9-HUS1-RAD1 interacting nuclear orphan 1): involved in, IEA; IBA; ISO
- Rnf168 (ring finger protein 168): acts upstream of or within, ISO
- Ptpn11 (protein tyrosine phosphatase, non-receptor type 11): acts upstream of or within, IMP PMID:12937170
- Usp28 (ubiquitin specific peptidase 28): involved in, ISS; IBA; ISO
- Rad1 (RAD1 checkpoint DNA exonuclease): involved in, IEA; IBA; ISO
- Cdc5l (cell division cycle 5-like): involved in, ISS; ISO
- Dot1l (DOT1 like histone lysine methyltransferase): involved in, IBA
- Tipin (timeless interacting protein): acts upstream of or within, IMP PMID:17141802
- Trex1 (three prime repair exonuclease 1): acts upstream of or within, IMP PMID:18045533
- Trp53bp1 (transformation related protein 53 binding protein 1): involved in, IBA
- Mapk14 (mitogen-activated protein kinase 14): acts upstream of or within, IMP PMID:12937170
- Cep63 (centrosomal protein 63): involved in, ISS
- Topbp1 (topoisomerase (DNA) II binding protein 1): acts upstream of or within, ISO | involved in, IEA; ISO
- Atr (ataxia telangiectasia and Rad3 related): acts upstream of or within, IMP PMID:12937170 | involved in, ISS; IBA; IEA; ISO
- Chek1 (checkpoint kinase 1): acts upstream of or within, IMP PMID:10859164; IDA PMID:12529385 | involved in, IEA; ISO

Genes annotated directly: involved in, ISS; IEA; ISO (6):
- Donson (downstream neighbor of SON)
- E2f1 (E2F transcription factor 1)
- Prpf19 (pre-mRNA processing factor 19)
- Gnb1l (guanine nucleotide binding protein (G protein), beta polypeptide 1-like)
- Hinfp (histone H4 transcription factor)
- Ercc6 (excision repair cross-complementing rodent repair deficiency, complementation group 6)

Genes annotated directly: involved in, ISO (6):
Chek2, Cdc5lrt8, H2ax, Lyn, Cdc5lrt9, Ints7

Genes annotated directly: involved in, IEA; ISO (7):
Clspn Map3k20 Dtx3l Tiprl Rad9a Clock Parp9

Genes annotated directly: involved in, IEA (5):
- Atrip (ATR interacting protein)
- Rad17 (RAD17 checkpoint clamp loader component)
- Eif2ak4 (eukaryotic translation initiation factor 2 alpha kinase 4)
- Rad9b (RAD9 checkpoint clamp component B)
- Hus1b (HUS1 checkpoint clamp component B)

Shown not to apply (1):
- H2ax : acts upstream of or within, IMP PMID:11934988

Further genes annotated to more specific terms (59):
- Brca1 (breast cancer 1, early onset)
- Cdk5rap3 (CDK5 regulatory subunit associated protein 3)
- Foxo4 (forkhead box O4)
- Blm (Bloom syndrome, RecQ like helicase)
- Rfwd3 (ring finger and WD repeat domain 3)
- Atf2 (activating transcription factor 2)
- Nek11 (NIMA (never in mitosis gene a)-related expressed kinase 11)
- Mrnip (MRN complex interacting protein)
- Ccnd1 (cyclin D1)
- Brcc3dc (BRCA1/BRCA2-containing complex, subunit 3, domain containing)
- Taok3 (TAO kinase 3)
- Sde2 (SDE2 telomere maintenance homolog (S. pombe))
- Timeless (timeless circadian clock 1)
- Dgkz (diacylglycerol kinase zeta)
- Gigyf2 (GRB10 interacting GYF protein 2)
- Rpa2 (replication protein A2)
- Fzr1 (fizzy and cell division cycle 20 related 1)
- Trim39 (tripartite motif-containing 39)
- Cdc14b (CDC14 cell division cycle 14B)
- Syf2 (SYF2 homolog, RNA splicing factor (S. cerevisiae))
- Ticrr (TOPBP1-interacting checkpoint and replication regulator)
- Mbtps1 (membrane-bound transcription factor peptidase, site 1)
- Taok1 (TAO kinase 1)
- Abraxas1 (BRCA1 A complex subunit)
- Wac (WW domain containing adaptor with coiled-coil)
- Uimc1 (ubiquitin interaction motif containing 1)
- Muc1 (mucin 1, transmembrane)
- Triap1 (TP53 regulated inhibitor of apoptosis 1)
- D7Ertd443e (DNA segment, Chr 7, ERATO Doi 443, expressed)
- Fancd2 (Fanconi anemia, complementation group D2)
- Nop53 (NOP53 ribosome biogenesis factor)
- Zfp830 (zinc finger protein 830)
- Xpc (xeroderma pigmentosum, complementation group C)
- Eme2 (essential meiotic structure-specific endonuclease subunit 2)
- Prkdc (protein kinase, DNA activated, catalytic polypeptide)
- Babam1 (BRISC and BRCA1 A complex member 1)
- Foxn3 (forkhead box N3)
- Tsnax (translin-associated factor X)
- Mus81 (MUS81 structure-specific endonuclease subunit)
- Mbd4 (methyl-CpG binding domain protein 4)
- Plk1 (polo like kinase 1)
- Rps27l (ribosomal protein S27-like)
- Mbtps2 (membrane-bound transcription factor peptidase, site 2)
- Cdk1 (cyclin dependent kinase 1)
- Trp53 (transformation related protein 53)
- Brsk1 (BR serine/threonine kinase 1)
- Ccng1 (cyclin G1)
- Cdkn1a (cyclin dependent kinase inhibitor 1A)
- Dtl (denticleless E3 ubiquitin protein ligase)
- Msh2 (mutS homolog 2)
- Eme1 (essential meiotic structure-specific endonuclease 1)
- Fbxo31 (F-box protein 31)
- Brcc3 (BRCA1/BRCA2-containing complex, subunit 3)
- Ier3 (immediate early response 3)
- Babam2 (BRISC and BRCA1 A complex member 2)
- Taok2 (TAO kinase 2)
- Rint1 (RAD50 interactor 1)
- Creb3l1 (cAMP responsive element binding protein 3-like 1)
- Mre11a (MRE11A homolog A, double strand break repair nuclease)

GO term: DNA damage checkpoint signaling
A signal transduction process that contributes to a DNA damage checkpoint.
Identifier: GO:0000077
Synonyms: DNA damage checkpoint; signal transduction involved in DNA damage checkpoint
Parent terms: is a DNA integrity checkpoint signaling; is a signal transduction in response to DNA damage
Child terms with annotated genes: mitotic DNA damage checkpoint signaling (73)
